# POTASSIUM SORBATE

Organism: Homo sapiens
Source: DSigDB
Evidence: text mining of abstracts

Genes named with it (2):
- BBS9 (Bardet-Biedl syndrome 9): PMID 24914596, 20045976, 20549988, 21621212, 21438379, 24731970
- SLC7A1 (solute carrier family 7 member 1): PMID 20869502, 21621212, 22648813, 23953713, 23336943
